# positive regulation of phagocytosis

Organism: Gallus gallus
Source: Gene Ontology annotations
Aspect: biological process
Evidence codes: IBA biological aspect of ancestor; IEA electronic annotation

Any process that activates or increases the frequency, rate or extent of phagocytosis.

Genes annotated directly (2):
- MBL2 (mannose binding lectin 2): involved in, IBA
- CD47 (CD47 molecule): involved in, IEA; IBA

Genes annotated directly: involved in, IEA (15):
- AHSG (alpha 2-HS-glycoprotein)
- APOA1 (apolipoprotein AI)
- CALR (calreticulin)
- CYBA (cytochrome b-245 alpha chain)
- DOCK2 (dedicator of cytokinesis 2)
- GAS6 (growth arrest specific 6)
- IL15 (interleukin 15)
- IL2RB (interleukin 2 receptor subunit beta)
- LMAN2 (lectin, mannose binding 2)
- LYAR (Ly1 antibody reactive)
- MERTK (MER proto-oncogene, tyrosine kinase)
- PTPRC (protein tyrosine phosphatase, receptor type C)
- STAT3 (signal transducer and activator of transcription 3)
- TUB (tubby bipartite transcription factor)
- TULP1 (tubby like protein 1)

Further genes annotated to more specific terms (9):
- A0A8V0X8L8
- ANO6 (anoctamin 6)
- APPL2 (adaptor protein, phosphotyrosine interacting with PH domain and leucine zipper 2)
- COLEC10 (collectin subfamily member 10)
- COLEC11 (collectin subfamily member 11)
- NCKAP1L (NCK associated protein 1 like)
- RAB31 (RAB31, member RAS oncogene family)
- STAP1 (signal transducing adaptor family member 1)
- TREM2 (triggering receptor expressed on myeloid cells 2)

Identifier: GO:0050766
Synonyms: up regulation of phagocytosis; up-regulation of phagocytosis; upregulation of phagocytosis
Parent terms: is a positive regulation of endocytosis; is a regulation of phagocytosis
Regulates: positively regulates phagocytosis
Child terms with annotated genes: positive regulation of phagocytosis, engulfment (6); positive regulation of opsonization (2); positive regulation of Fc-gamma receptor signaling pathway involved in phagocytosis (1); positive regulation of apoptotic cell clearance (1)
